GO term: negative regulation of skeletal muscle tissue growth
Species: Macaca mulatta
Database: Gene Ontology annotations
Description: Any process that stops, prevents, or reduces the frequency, rate or extent of skeletal muscle growth.
Identifier: GO:0048632
Synonyms: down regulation of skeletal muscle growth; down-regulation of skeletal muscle growth; downregulation of skeletal muscle growth
Parent terms: is a regulation of skeletal muscle tissue growth; is a negative regulation of developmental growth
Regulates: negatively regulates skeletal muscle tissue growth
Aspect: biological process
Evidence codes: IEA electronic annotation

Genes annotated directly (1):
- MSTN (myostatin): involved in, IEA
